microRNA set: Tinf2
Species: Mus musculus
Database: miEAA, miRTarBase mature

microRNAs (1):
mmu-miR-149-5p
